microRNA: mmu-miR-148b-3p
Species: Mus musculus
Database: DIANA-TarBase v9

Targets supported by HITS-CLIP (1407):
Cog6, Ap2a2, Zzef1, Alas1, Bltp2, Oat, Atf2, Gsk3b, Samd4b, Gabbr2, Rab6a, Grpel1, Zfp746, Usp38, Exoc2, Mapk14, Ugt2b35, Sort1, Paqr9, Slamf7, Ankrd11, Lonrf1, Tbc1d9, C1s1, Hycc1,
Atp2b1, Marchf6, Hdac10, C5ar2, Chd6, Dip2b, Etf1, Cpeb4, Ino80d, Cep104, Psd3, Gramd1b, Upf1, Tcf4, Tnks, Gse1, Dpp4, Tbc1d15, Rmnd5a, Ddx31, Parp4, Dcaf8, Fgl2, Rbbp4, Ccng1,
Optn, Dennd1a, 2310022A10Rik, Gla, Arhgef7, Tmem65, Mup3, Trim33, Cdkal1, Trpm7, Scp2, Psmd11, Slc38a4, Akr1c6, Cabin1, Gatb, Sdha, Hnf4a, Kansl1l, Hhex, Dido1, Fam168b, Antxr2, Tmem106b, Sec24c,
Cbl, Slc10a5, Hgfac, Ap3d1, Cyp2c23, Slc25a1, Parg, Lrp5, Alyref, Hsd11b1, Szt2, Dusp1, Mib1, Abraxas2, Rrm2, Sp2, Kdelr1, Abca1, Acss2, Bbc3, Cpox, Psma7, Ube2k, Skil, Prlr,
Ubl3, Ncoa3, Eif4g3, Tmem120a, 2810459M11Rik, Trip11, Ash1l, Pigc, Nup155, Rnf31, Ctnnd1, Mthfd1, Slc25a32, Pzp2, Bmp7, Asap3, Hnrnpr, Hsd17b11, Cic, Nsd1, Lasp1, Acnat2, Skic2, Ankrd17, Itfg1,
Zfp426, Lcor, Tex2, Lman2, Hmgcs1, Echs1, Eif4b, Vars1, Cdk18, Nlk, Armc7, Pde4b, Arl15, Fos, Abcc1, Pcsk6, Acox2, Aspscr1, Rprd2, Slf2, Cebpzos, Pvr, Cep85, Tmprss6, Eif4g1,
Mycbp2, Ywhaq, Celf1, Adrb2, Notch4, Pik3c2a, Msl2, Mtfr1, Ap3s2, Irf7, Ddx60, Gigyf1, Vipr1, Trib1, Tyk2, Fbxl19, Ndufs1, Tmem225, Ltbp1, Cd36, Wdr45b, Ncoa2, Arcn1, Cct5, Nsd2,
Atp1b1, Errfi1, Yme1l1, Pak2, Dusp7, Maf1, Arl8b, Ranbp9, Etnk1, Mpdu1, Fermt3, Zc3hav1, Mia2, Rc3h2, Itpripl2, Dld, Ric8b, Arid5b, Gpt, Atp2a2, Sidt2, Dcp2, Ppp1r16a, AI837181, Slc71a2,
Manea, Cox5a, Nipa2, Aox1, Kansl1, Invs, Met, Abhd17b, Urgcp, Cep85l, Fkbp2, Baat, Sema4g, Chd7, Bltp3b, Ufsp2, Agfg2, Ifi44, Ndufv2, Nisch, Abat, Mdc1, Ralgps1, Wdr47, Kcnj2,
Apip, Fbxo28, Dus3l, Smg1, mt-Cytb, Resf1, Micu1, Eps15l1, Srd5a1, Rnf11, Capg, Ehmt2, Ino80, Slc39a10, Abcb11, Cfl1, Stk40, Mat2b, Gramd1c, Fastkd2, Cap1, Prpf8, 2510009E07Rik, Rsu1, Mug1,
Noc2l, Igf1, Plekho1, Fam120a, Hc, Usp47, Ldlrap1, Xpc, Zdhhc9, Cops5, Yif1b, G6pdx, Slc12a9, Steap4, Prdx5, Cd180, Fggy, Zbtb20, Zeb2, AU040320, Prkaca, Tfr2, Ubac2, Snx2, Prox1,
Ugdh, Nfic, Sdc4, Stk17b, Fgg, Fkbp1a, Gpatch2, Slc25a12, Dicer1, Chd3, Pafah1b1, Gcn1, Kdm2a, Trp53inp1, Ilk, Ociad1, Evi5, Kbtbd2, Ctnna1, Pals2, Atp11c, BC004004, Ddi2, Lrp6, Rab10,
Cpt1a, Hcfc2, Csk, Mms19, Kat5, Tmem127, Tgoln1, Abca3, Lipg, Igbp1, Zdhhc8, Klc1, Nup133, Mgat2, Cdc73, Mia3, Wwp1, Nedd1, Vrk2, Slc10a3, Rabggta, B230219D22Rik, Cyp39a1, Pds5a, Eif3a,
Ccar1, Socs5, Zmpste24, App, Kat14, Rdx, Nemf, Ddc, Shpk, Tnpo1, Pank3, Ddb1, Atp6ap2, Itih3, Rttn, Hmgcr, Abcc2, Syap1, Lonrf3, Extl3, Osmr, Ercc6, Nol6, Xdh, Sparc,
Lrrc58, Eif4a2, Tmem102, Crkl, Lrrk1, Abl2, Yipf6, Dnajc11, Jak1, Smg7, Dhx36, Miga2, Zfp606, Tubgcp3, Prrc2c, Zfp292, Slc38a2, Slc30a5, Erlin1, Mllt6, Fam120b, Znrf2, Abcd3, Lnpep, Bcl2l11,
Ces2e, Timm22, Bpnt2, Calcrl, Pmpcb, Plk3, Aplp2, Agfg1, Sptbn1, Tor1aip2, Exo1, Prrc2a, Lmtk2, Creb5, Glud1, Fhip1a, Rps5, Tspan31, Mbnl1, Psmd1, Szrd1, Zup1, Fam91a1, Vps18, Prkar2a,
Setd2, Igfals, Eif5b, Smad7, Gmppa, Srgap2, Cmah, Eng, Rxrb, Hspa4, Slc27a2, Zfp281, Arrdc3, Arhgap29, Setd7, Iqsec1, Stom, Hinfp, Sord, Dusp11, Tmem87b, Fbxo33, Brpf1, Arhgap19, Eif1ax,
Tle4, Gclc, Scd1, Btaf1, Dagla, Stt3b, Coq10b, Mis18bp1, Kpna6, Cyp2c68, Kidins220, Acsl4, Masp1, Slc33a2, Prg4, Gpcpd1, Fgd6, Ywhae, Shprh, Adtrp, Appl1, Zfp622, Gna11, Tead1, Cggbp1,
Ift57, Sec24a, Ugp2, Znfx1, B4galt5, Baz1b, Itch, Agt, Dhcr24, Srebf2, Gpr108, Lgals8, Cdc27, Cerk, Ift46, Kmt5b, Cyria, Ubr3, Stradb, Slc43a2, Slco4a1, Trio, Sesn1, Lpgat1, Stxbp5,
Map1lc3b, Sec22b, Hdlbp, Necap2, Ubn2, Fus, Cables2, Adgre1, Etfdh, Arel1, Nfatc3, Hipk1, Slc38a3, Edc3, Usp9x, Med14, Mt1, Smc2, Nbeal2, Shmt1, Slc26a2, Snd1, Zfp516, Rit1, Frmd4a,
Kras, Srebf1, Myo10, Gc, Secisbp2l, Mgam, Dusp19, Chd9, Hnrnpm, Mroh1, Ubap2, Pja2, Proc, Jagn1, Tsc22d3, Mapkapk2, Pptc7, Pgap1, Nfya, Snx10, Xpo4, Slc35f6, Rtca, C1galt1, Myl12b,
Tesk1, Plaa, Golga4, Tex30, Gatad2b, Lrpprc, Zfx, Rictor, Cdkn2aip, Phaf1, Ehmt1, Map3k9, Jdp2, Macf1, Cnot6, Sec14l4, Prelid1, Mpv17l, Arf1, Ddx6, Kdm4c, Brd4, Upp2, Brap, Zranb1,
Mafg, Ndst2, Fkbp8, Lamp1, Pum1, Ctsa, Cdc37, Elmo1, Itih1, Ubc, Gnaq, Klhdc10, Abcb7, Rc3h1, Pgm1, Erbb3, Gdf15, Usp8, Cfp, Maf, Tank, Fgd4, Snap47, Atp6v0b, Gcdh,
Psme3, Cadm1, Wapl, Abcc3, Deptor, Ireb2, Lrrc25, Pald1, Zbtb7a, Trps1, Hibch, Yes1, Snapc2, Cd81, Uba6, Camk2d, Gpr65, Rptor, Pfkl, Naa25, Ppara, Cdc42bpb, Taok1, Pfkfb2, Rbpms2,
Pgs1, Hspa13, Prkd3, Khk, Aopep, Zfp800, Anxa2, Ctsd, Hacd3, Igf2bp1, Rbm4, Pttg1ip, Armc8, Iars2, Clock, Aox3, Oga, Usp15, Micu2, Cpt2, Dhx15, Adam10, Tbc1d20, Mgst1, Ranbp6,
Atp6v0a1, Wdr20, Mrps18a, Cand1, Pxmp4, Nploc4, Csnk1g1, Bhlhe41, Pip4p1, Mmd, Zdhhc21, Sgk3, Kmt2c, Nup107, Cxcl14, Pde4dip, Nckap1, Atosa, Rbpj, Hspa9, Tnrc6b, Mical2, Tram1, Ctsc, Rars2,
Aqp9, Cops4, Zscan29, Atp13a3, Daxx, Npepl1, Snx27, Cxxc1, Ncdn, Naa15, Zcchc24, Pex11a, Fam20b, Slc35a2, Zfp467, Lrrc47, Chic2, Abcb6, Slc30a4, Cpeb2, Zmat3, Ep300, Cyrib, Wwtr1, Zfp26,
Chmp3, Nckap1l, Cd300lb, Pcbp1, Inpp5d, Krit1, Med21, Nsd3, Tardbp, Atg9a, Myadm, Ankrd44, Lonp2, Sash1, Bhlhe40, Pkm, Xpnpep1, Usp20, Rb1cc1, Mad2l1, Rfx7, Prodh, Bcl6, Klf15, Tanc2,
Cyp7a1, Kifc3, Lpin2, Mims1, Vdac1, Nup62, Ankrd52, Herc2, Anapc5, Tgfbr1, Apob, Tmem165, Strn3, Sltm, Foxj3, Sh3glb1, Bag3, Spata6, Ywhab, Tob1, Pias1, Tbc1d31, Irf5, Gpihbp1, Rnf213,
Cyp4a14, Txndc5, Aff4, Son, Tmem245, Rnf150, Sod2, Syne2, Arid1a, Ell, Pole, Acaa1b, Zranb3, Fndc3b, Mug2, Anxa1, Ap1g1, Rif1, Slc25a36, H2-D1, A1cf, Rtn3, Cflar, Klb, Baz2a,
Rbm47, Slc25a39, Trap1, Crebl2, Erf, Adh5, Kmt2e, Copb2, Dhrs3, Arg1, Bckdhb, Zfp472, Pcca, Setd1a, Nptn, Enpp4, Nub1, Dock5, Dock1, Bcl9l, Clasp2, Smug1, Gripap1, Hadha, Tmed3,
Serp1, Cldn4, Polr3k, Kat2b, Tmem161a, Retsat, Arhgap5, Il10rb, Srsf1, BC005537, Kmt2d, Hk3, Sqstm1, Ankrd10, Hif1an, Canx, Arhgap26, Hnrnpul2, Dlgap4, Egfr, Snx13, Lats1, Cd302, Nek6, Acod1,
Col18a1, Ctr9, Slc37a2, Pigs, Brwd3, Ogdh, Exoc5, Brwd1, Ing4, Tmem170b, Gmfb, Laptm4b, Gnb2, Dpyd, G3bp2, Mprip, Snx9, Ak4, Rbm15, Ccdc186, Ube3a, Flii, Cnnm3, Rasa1, Cyp2c29,
Ctif, Mob3b, Vcf1, Ints14, Tmbim6, Mfsd12, Ubald1, Keg1, Cnot12, Slc12a7, Jkamp, Med24, Dnmt3a, Chchd4, Rap1b, Mcl1, Thrap3, Pmpca, Atxn2l, Ppp1r3b, Commd10, Zfp809, Sub1, Plec, Fbxo30,
Il6st, Cdkn1b, Fbxw5, Ptbp3, Ptpre, Npat, Skap2, Cxadr, Taf2, Ssh2, Fmnl1, Prnp, Gpr146, Prkra, Rab35, Ypel5, Mdh2, Dars2, Ncln, Arpc2, Pafah1b2, Arhgef12, Tln1, Emc2, Proser1,
Rnf157, Tbc1d1, Afm, Rnf149, Agtpbp1, Acer3, Lrrc41, Qki, Xiap, Tnrc6c, Esyt2, Epha1, Slmap, Ahnak, Nrp2, Lmbrd1, Senp2, Dcaf10, Stard13, Macir, Helz2, Nrbp1, Ccdc59, Rnf180, Uggt1,
Msrb3, Mindy2, Rap1gds1, Vcam1, Setd5, Itgb5, Zfp280b, Dyrk2, Zfp395, Usp7, Arfgef1, Furin, Arfgef2, Map3k5, Mpeg1, Ubr2, Lyl1, Rragd, Tcaf1, Usp25, Hnrnpul1, Rrn3, Aff1, Socs7, Dram2,
Ap1b1, Uba3, Wdr1, Kalrn, Rab43, Hnrnpf, Dmd, Rfx5, Ppp1r12a, Coa5, Nudt7, Mob3c, Rbpms, Zc3h12c, Camsap3, Ptpra, Flnb, Atxn1l, Ech1, Spart, Bcar3, Maip1, Ggcx, Zc3h4, Hipk3,
Or5v1b, Mfsd2a, Stip1, Mtmr12, Srsf3, Copa, Matr3, Map3k2, Cnot1, Notch1, Ubxn4, Cbfb, Copz1, Pink1, Ugt2b5, Itih4, Trim25, Hnrnpl, Ctsb, D5Ertd579e, Adam8, Hsd3b5, Pcx, Pnisr, Otulin,
Slc25a42, Daam1, Syne3, Ptbp1, Myo9b, Abca6, Atp5f1b, Ddx3x, Wipf1, Patl1, Frrs1, Rpl4, Stim2, Klhdc2, Pkd1, Mob1b, Iqsec2, Gm49380, Kctd5, Adipor1, Apbb2, F9, St3gal5, Brd8, Map2k3,
Anapc2, Man1c1, Cpb2, Gga2, Yod1, Dyrk1a, Wdr37, Jarid2, Mtmr4, Cog7, Casd1, Ap3b1, B3galt1, Zfp41, Irf2bp2, Sat1, Ankfy1, Ptprd, Psmd13, Braf, Atic, Tm6sf2, Sdhaf1, Ppme1, Ctnnb1,
Fbxo11, Zfp865, Eeig1, Alad, Apof, Mmut, Hsd17b12, Cyp2d22, Arrb2, Serpind1, Larp4, Calm1, Akr1c13, Diaph1, Cltc, Rapgef2, Dync1h1, Sox9, Rpf2, Gpam, Dlgap5, Hjv, Arsa, Eya3, Lcorl,
Aacs, Bkgd, Dnajc3, Akap13, Khdrbs3, Etfb, Agpat3, Lpp, Samd9l, Tcirg1, Idh1, Ppfibp2, Prkar1a, Thrsp, Hspa4l, Rassf2, Rnf44, Fubp1, Rapgef6, Tab2, Erlin2, Vps4b, Dmxl1, Rock2, Phf20,
Wdfy3, Prkcd, Med13, Mef2d, Ankle2, Uhmk1, Rbsn, Tex261, Hprt1, Stag2, Eif2a, Fto, Zcchc8, Cp, Bdp1, Phip, Eci2, Nf1, Cyp3a13, Tep1, Retreg2, Mtdh, Spred1, Foxa2, Socs6,
Plek, Pex19, Rsbn1l, Dag1, Psmd3, Med15, Atp6v1c1, Sacm1l, Ifnar2, Myl12a, Ranbp2, Nr2c1, Slc2a2, Peak1, Fga, Myh9, Inafm2, Atp8b1, Eps15, Ralgapa2, Wasf2, Cxcl12, Vtn, Coro1c, Acvr2a,
Vps35, Samtor, Apoh, Csrnp1, Plagl2, Atg16l2, Arrb1, Zcchc2, Dnajc13, Dclre1c, Rspry1, Ppp6r3, Commd1, Slx4, Ldha, Itga5, Dop1a, Snw1, Zyg11a, Eefsec, Ing3, Sumf1, Uap1l1, Lrp1, 2900026A02Rik,
Tbpl1, Zc3h18, Cps1, Tes, Rbbp9, Mmp12, Wdr77, Pank1, Nfam1, Copb1, Pirb, Vav2, Smarcad1, Pik3cb, Incenp, Jmjd1c, Clta, Cdc123, Skic3, Spryd7, Etv3, Fhip2b, Vps13d, Sik2, Ahcyl1,
Lss, Upf2, H2bc18, Nucks1, Dcaf11, Arpc1a, Rock1, Pemt, Vps51, Llgl2, Dnaaf5, Man2a1, Mast2, Sympk, Mecp2, Pfkfb1, Supv3l1, Ncor1, Per1, Septin6, Igip, Lrba, Rnase4, Cers6, Rbm27,
Gnb1, Entpd6, Rnf128, Hipk2, Wbp1l, Emc1, Gnai2, Stbd1, Abcf2, Nin, Atg16l1, Aldh3a2, Rgs1, Mfap3, Slbp, Slc35a4, Hbs1l, Ubxn1, Ripor1, Amz2, Wdr59, Wdr55, Hspa5, Purb, Pias2,
Ddx5, Asap1, Rxra, Fbxw2, Cyp2c70, Nfat5, Phc3, Pfn1, Stam, Kif13b, Clip2, Rnf19a, Mef2c, Galnt7, Calr, Polr2a, Cd151, Scarb2, Afg3l2, Dnaaf9, Otud4, Rtn4, Fmr1, Nampt, Wnk1,
Kpnb1, Hsp90b1, Eif5, Psmd2, Rps6ka3, Eif2d, Aco2, C4b, Clec12a, Dph6, Kif3a, Srrm2, Azin1, Slco1b2, Arf4, Ctnnbl1, Med1, Osbpl1a, Slirp, Fosl2, Plekha5, Lrch3, Itgav, Asxl1, Epc2,
Tmem9b, Sesn2, Tdo2, Ubl7, Ube2g1, Rbbp7, Col4a1, Tnfaip3, Ppp6c, Tmem183a, N4bp1, Plekhm1, Cdc42, C2cd2, Ago1, Tmbim4, Ppl, Ddx49, Birc6, Yy1, Ldlr, Ceacam1, Bcl7a, Eif3l, Capza2,
Cnot4, Tomm70a, Eprs1, Iqgap2, Gca, Cnot9, Etnk2, Mdh1, Rgs2, Huwe1, Ctsz, Mkrn1, Ccn2, Mbnl2, Vps13b, Cul3, Prkab1, Usp33, Bche, Pitpnm2, Tlnrd1, Hectd1, Selenop, Hnrnpu, Rin2,
Itpripl1, Nectin1, Ugt2b34, Limd2, Gcnt4, Hps4, Ncapg2, Cmc1, Sec16a, Dip2a, Scd2, Rnf113a2, Bclaf1, Ccnd2, Lrp10, Kmo, Igsf5, Lyst, Sec31a, Adamts1, Prmt9, 0610030E20Rik, Snx4, Ndufv1, Cat,
Usp37, Cip2a, Nup205, Phyh, Rimoc1, Phldb2, Mlxipl, Mafb, Trip12, Serpinc1, Trim68, Rnpc3, Lpar6, Mmp19, Tacc1, Cndp2, Map3k4, Ipo7, Adsl, Mdn1, Pck1, Nfkbia, Ncbp1, Rce1, Wdfy4,
Spen, Rlim, Nr2c2, Tln2, Map2k4, Ubr5, Appl2, Fam193a, Btbd7, Dot1l, Ago2, Apobec1, Pik3r1, Ercc2, Uroc1, Ralgapa1, Sbno1, Atp2c1, Rab3gap2, Klhdc4, Akr1c14, Gpatch8, Ubr4, Cd164, Mosmo,
Lims1, Cyp2j5, Adk, Tob2, Pbrm1, Ifit2, Desi2
